microRNA set: NCKAP5L
Species: Homo sapiens
Database: miEAA, NPInter precursor

microRNAs (2):
- hsa-mir-150
- hsa-mir-222
